GO term: monoatomic anion:monoatomic cation symporter activity
Species: Mus musculus
Database: Gene Ontology annotations
Description: Enables the transfer of a solute or solutes from one side of a membrane to the other according to the reaction: anion(out) + cation(out) = anion(in) + cation(in).
Identifier: GO:0015296
Parent terms: is a monoatomic anion transmembrane transporter activity; is a solute:monoatomic cation symporter activity
Child terms with annotated genes: monoatomic anion:sodium symporter activity (19); chloride:monoatomic cation symporter activity (23)
Aspect: molecular function
Evidence codes: IDA direct assay

Genes annotated directly (1):
- Slc39a14 (solute carrier family 39 (zinc transporter), member 14): enables, IDA PMID:18270315

Further genes annotated to more specific terms (25):
Slc22a3, Slc6a13, Slc12a9, Slc13a1, Slc6a2, Slc6a6, Slc12a2, Slc18a1, Slc12a3, Slc12a5, Slc6a1, Slc12a6, Slc12a4, Slc6a12, Slc6a3, Slc18a2, Slc6a4, Slc12a8, Slc5a5, Slc6a11, Slc12a1, Slc6a8, Slc22a1, Slc12a7, Slc6a18
